Organism: Caenorhabditis elegans
Source: WormEnrichr library Phenotypes WormBase 2018
Set type: genes associated with a phenotype

Genes (173):
abcf-1, acs-1, act-4, act-5, air-1, ani-2, apc-1, arf-1, arp-11, bcas-2, bud-13, cap-1, ccm-3, cct-2, cct-7, cct-8, cdc-25.1, chc-1, cogc-4, copa-1, copb-1, copb-2, copd-1, copg-1, copz-1,
csn-6, cwf-19L2, cyb-3, cyk-4, cyk-7, dad-1, dhc-1, dhc-3, dlc-1, dut-1, dyn-1, E03H4.8, ect-2, eef-1G, eef-2, eftu-2, egg-3, egg-6, egl-45, eif-1, eif-3.D, eif-3.E, emc-2, epi-1, erm-1,
etc-1, evl-20, F21D5.7, F46A8.3, F55B11.2, fasn-1, gck-1, gld-1, glp-4, hcp-3, hel-1, him-4, hmgr-1, hmgs-1, hrpr-1, hsp-1, hsp-90, iff-1, ify-1, ima-3, ints-4, itr-1, kars-1, kin-19, knl-2,
lam-1, let-502, let-70, let-765, lin-45, lmn-1, mcm-6, mdt-15, mek-2, mpk-1, nhr-25, nkb-1, nmt-1, nmy-2, noah-2, noca-1, npp-10, npp-20, npp-7, nud-1, oma-1, oops-1, osgn-1, ostd-1, paa-1,
pab-1, pap-1, pas-4, pas-5, pbs-2, pbs-3, pcf-11, pigb-1, plrg-1, pod-1, prp-38, ptc-1, ptc-2, ptr-2, R186.3, R186.8, rab-11.1, rab-5, ran-2, rga-3, rhgf-3, rho-1, rnr-2, rog-1, rpc-25,
rpl-11.1, rpl-23, rpl-24, rpl-6, rpl-7A, rpl-9, rplp-0, rpn-3, rpn-6.1, rpn-7, rps-13, rpsa-1, rpt-1, sar-1, sec-12, sec-16A.1, sec-23, sec-24.1, sftb-1, smgl-1, snap-1, snr-1, snr-6, spin-2, spk-1,
sqt-1, srpa-68, syf-1, syf-3, tag-335, tba-1, tbg-1, tbx-33, teg-4, tpxl-1, ubq-1, ule-1, unc-32, unc-45, utp-14, vha-14, vha-17, wee-1.3, Y32G9B.1, Y51H7C.41, Y57E12AL.6, Y73B3A.18, ZC247.1

Gene set: germ cell compartment multinucleate WBPhenotype:0001972
